GLUD1P3 (Homo sapiens): relations recorded in curated interaction databases

GLUD1P3 interacts with VIRMA (BioGRID) [PMID 29507755]; YTHDC1 (BioGRID) [PMID 34048709].